# autosomal dominant intellectual developmental disorder 65

Organism: Saccharomyces cerevisiae S288C
Source: Alliance of Genome Resources disease annotations
Evidence codes: IEA electronic annotation

An autosomal dominant intellectual developmental disorder characterized by delayed motor and speech acquisition, variably impaired intellectual development, and behavioral abnormalities that has material basis in heterozygous mutation in the KDM4B gene on chromosome 19p13.

Associated genes (2):
- GIS1 (histone demethylase GIS1): implicated via orthology, IEA based on KDM4B (Hsa)
- RPH1 (Rph1p): implicated via orthology, IEA based on KDM4B (Hsa)

Identifier: DOID:0061038
Synonyms: autosomal dominant mental retardation 65; MRD65
Parent terms: is a autosomal dominant intellectual developmental disorder
